H4 histone acetyltransferase activity
Mus musculus, miEAA, miRPathDB GO Molecular function mature

microRNAs (1):
mmu-miR-3086-3p
